microRNA set: mir-342
Organism: Sus scrofa
Source: miEAA, miRBase Family precursor

microRNAs (1):
- ssc-mir-342
